Organism: Drosophila melanogaster
Source: Gene Ontology annotations
Aspect: molecular function
Evidence codes: IBA biological aspect of ancestor; IEA electronic annotation; IMP mutant phenotype

Genes annotated directly (1):
- Ids (Iduronate 2-sulfatase): enables, IMP PMID:33142967; IEA; IBA

GO term: iduronate-2-sulfatase activity
Catalysis of the hydrolysis of the 2-sulfate groups of the L-iduronate 2-sulfate units of dermatan sulfate, heparan sulfate and heparin.
Identifier: GO:0004423
Synonyms: iduronate-2-sulphatase activity
Parent terms: is a sulfuric ester hydrolase activity
